Organism: Aspergillus nidulans FGSC A4
Source: Gene Ontology annotations
Aspect: cellular component
Evidence codes: IBA biological aspect of ancestor; IDA direct assay; IEA electronic annotation

Genes annotated directly (8):
- ANIA_04563 (serine/threonine protein kinase ckiA): located in, IDA PMID:24599037
- alpA (protein alpA): located in, IEA
- hymA (Mo25 family protein hymA): is active in, IEA | part of, IEA
- ANIA_02927 (serine/threonine/tyrosine protein kinase MPS1): located in, IDA PMID:25417844
- ANIA_04867 (protein gcpC): is active in, IBA; IEA
- ANIA_06288 (protein mobA): is active in, IEA | located in, IEA
- cdcA (phosphoprotein phosphatase CDC14): is active in, IEA | located in, IEA
- ANIA_05873 (protein gcpB): is active in, IBA; IEA

Genes annotated directly: is active in, IBA (13):
- AN1361
- ANIA_00281 (protein bubA)
- ANIA_01398 (DASH complex subunit DAD2)
- ANIA_02176 (protein gcpD)
- ANIA_02686 (DASH complex subunit DAD1)
- ANIA_03710 (DASH complex subunit DAM1)
- ANIA_05735 (uncharacterized protein)
- ANIA_06914 (EF-hand superfamily Ca2+-modulated protein)
- ANIA_09302 (protein ffkK)
- ANIA_09413 (protein byrA)
- bimB
- cdc31 (centrin)
- nimA

Genes annotated directly: is active in, IEA (4):
- ANIA_01545 (protein phosphatase 2A regulatory subunit CDC55)
- ANIA_02511 (spindle checkpoint protein MAD2)
- ANIA_08751 (serine/threonine-protein kinase sidB)
- mipA

Further genes annotated to more specific terms (3):
ANIA_00655, ANIA_02459, ANIA_10225

GO term: mitotic spindle pole body
The microtubule organizing center that forms as part of the mitotic cell cycle; functionally homologous to the animal cell centrosome.
Identifier: GO:0044732
Parent terms: is a spindle pole body
Child terms with annotated genes: central plaque of mitotic spindle pole body (1); half bridge of mitotic spindle pole body (3); inner plaque of mitotic spindle pole body (3); outer plaque of mitotic spindle pole body (2); old mitotic spindle pole body (4); new mitotic spindle pole body (4)
